skn-1 (BZIP domain-containing protein;Protein skinhead-1)
Caenorhabditis elegans, UniBind robust binding sites

Method: ChIP-seq peaks with a well-placed motif match, within 500 bases of a transcription start site

Genes with a site, most supported first (1150):
Y48G1C.8, atm-1, F56C11.3, psf-3, zfr-1, Y95B8A.6, pde-6, glrx-10, Y34D9A.8, gsa-1, aps-3, rpl-17, Y48G8AL.17, Y48G8AL.18, Y48G8AL.19, F47G6.t1, F47G6.6, gst-25, bre-4, Y73E7A.1, Y71G12B.35, ubc-3, pghm-1, emr-1, tub-2,
Y71G12A.5, spe-48, spgt-1, pcyt-2.1, Y37E3.20, Y37E3.29, cdk-7, Y39G10AR.11, dot-1.1, ubxn-1, tipn-1, W10C8.6, Y71F9AL.21, rpl-10a, Y71F9AL.9, Y71F9AL.19, Y71F9AL.20, gst-43, copa-1, trap-1, riok-1, Y54E10A.26, Y54E10A.27, nol-58, zip-4,
edc-4, pcaf-1, larp-5, rpl-13, ubr-1, pbs-4, gclm-1, rpl-24, rps-10, D1007.20, 21ur-11631, D1007.22, lmd-2, Y119C1A.1, rpl-41.2, imb-1, mfsd-13.1, F48C1.13, tent-5, unc-40, avr-14, C06A5.3, unc-94, ari-1.1, usp-5,
nse-1, T09B4.3, T09B4.13, san-1, K06A5.10, D2092.13, ppfr-2, rplp-2.1, K02F2.11, unc-14, ZK524.4, dap-1, C26C6.13, C26C6.14, wdr-23, pck-2, C54G4.16, T28B8.1, lin-28, sec-12, cids-2, F36A2.7, F55H12.7, linc-84, F55H12.2,
rsbp-1, mef-2, ent-6, pabp-2, vps-72, gfi-2, K10C3.4, K10C3.9, K10C3.10, nhr-49, nubp-1, B0379.6, rps-7, pas-5, B0205.13, kin-3, mrpl-9, B0205.16, H36N01.2, cdk-9, hxk-2, ego-2, Y53H1C.3, F32B4.t1, phm-2,
timm-23, F11A6.8, Y47H9C.14, F58D5.t1, rrf-2, abhd-11.2, nsph-1.2, C15C6.t1, C15C6.5, C15C6.3, pri-2, dpsm-1, pfd-3, T06G6.13, T06G6.14, T06G6.15, vps-25, Y18D10A.4, ciao-1, W08E3.5, Y87G2A.1, Y87G2A.18, mir-1824, ints-4, scpr-1,
gpap-1, F47G4.10, F47G4.13, F49B2.8, dus-2, gid-1, K05C4.7, dnj-12, mtx-1, kin-1, ZK909.3, zipt-1, psf-2, gmeb-1, mir-8186.1, mir-8186.2, K01A2.10, C03H5.3, fbxc-33, F47F6.13, F47F6.15, vig-1, 21ur-13751, duxl-1, F42G2.9,
F42G2.10, pqn-42, gbas-1, F22E5.9, F22E5.13, nhr-119, T11F1.10, lido-7, ZC239.6, nta-1, sco-1, ntl-2.1, F35D11.4, rpn-5, scc-1, unc-85, gst-9, btbd-10, ify-1, rpl-22, C27D6.14, ZK622.4, ZK622.t1, ZK622.8, agt-2,
prdx-2, pkc-3, F09E5.22, F07F6.8, C17C3.1, cdc-14, zyg-1, sam-4, F59E12.14, F59E12.17, F10C1.15, F10C1.t2, F10C1.17, F10C1.18, K05F1.6, F10C1.t1, B0034.8, B0034.16, rbbp-5, tpp-2, phb-2, set-4, icd-1, C56C10.14, C56C10.15,
F22D3.7, F22D3.8, ceh-38, malt-1, sod-1, cul-4, msra-1, ZK1290.5, ZK1290.22, dbt-1, ufd-2, K02C4.2, K02C4.8, ltd-1, K02C4.7, ire-1, zyg-9, iff-2, eif-2Bepsilon, piga-1, hgap-2, F07H5.5, F37B12.11, T24B8.3, 21ur-14806,
T24B8.22, jun-1, T24H10.11, wee-1.3, 21ur-12807, arrd-4, aakg-5, lec-2, pas-7, puf-12, ZK945.12, ZK945.13, gsox-1, C07E3.15, myrf-1, F59B10.7, rsp-7, snu-13, M28.13, R06F6.8, cap-2, gmps-1, F33A8.11, C09H10.5, rpn-9,
T06D8.9, pigm-1, B0491.6, metl-1, ngat-1, hacl-1, B0334.17, ZK20.10, ghi-1, trr-1, C47D12.2, alh-8, F13D12.11, F44E5.4, F44E5.5, npp-3, top-2, mir-45, ZK930.13, ash-2, ippk-1, Y57A10A.37, Y57A10A.38, Y57A10A.39, tag-281,
col-85, T21B4.t1, T21B4.18, T21B4.19, Y38F1A.11, hpr-17, F32A11.1, lec-1, Y48C3A.20, Y48C3A.25, tbc-14, lin-38, gst-20, gst-12, gst-16, bub-3, Y54G9A.7, F08G2.12, F08G2.13, cup-14, ndub-8, Y39G8B.1, lin-7, elof-1, Y54G11A.17,
agl-1, pfs-2, nurf-1, smg-8, K10H10.11, K10H10.14, F57C2.5, spat-1, Y54E2A.4, rpl-37.1, gst-31, gst-35, Y46E12BL.9, attf-3, F30H5.4, T19C3.11, W02B3.3, rps-29, snt-2, fbxa-63, fbxa-77, fbxa-76, fbxa-37, fbxa-79, Y82E9BR.t1,
M01G5.1, ave-1, mtg-1, Y22D7AL.10, pqn-41, B0524.6, Y39A3A.4, H14E04.2, apb-1, swsn-3, tufm-1, linc-143, H06I04.11, H06I04.12, H06I04.13, rps-27A, H06I04.9, Y53G8AR.6, Y53G8AR.8, C34C12.8, mrps-31, rilp-1, C32A3.5, gsr-1, madf-8,
C46F11.7, C46F11.8, C14B1.3, R13G10.5, tir-1, F37A8.7, C36E8.10, E03A3.11, wht-3, dnj-16, xbp-1, cdk-12, rps-3A, F56F3.10, F56F3.11, atf-7, cct-5, F25F2.1, M88.10, T23F11.7, T23F11.10, T23F11.8, T23F11.9, acy-1, F17C8.10,
F26F4.14, rpb-8, C27F2.9, C27F2.12, pcf-11, linc-2, alh-1, F54D8.6, atp-2, C34E10.10, C34E10.12, W03A5.2, Y32H12A.8, F48E8.8, R02F2.1, F56D2.5, ucr-1, ddx-15, madf-11, C05D2.14, C05D2.12, C05D2.13, rpl-23, ida-1, B0244.14,
alh-9, cct-6, F47D12.9, akap-1, rps-13, nfx-1, C16A3.15, T26A5.10, isw-1, F28F5.t1, F28F5.8, F28F5.10, T07E3.4, inf-1, 21ur-13014, rpn-6.1, eef-1A.1, rfc-4, mir-5549, ubc-18, R01H2.8, ogt-1, K04G7.1, syf-2, rpl-36,
rps-14, yju-2, ndus-8, mir-2214, B0361.13, F56C9.10, lpd-7, rpl-9, R13A5.16, ZK112.4, C29E4.12, C14B9.11, fbxl-1, C02F5.15, F10E9.11, unc-116, sup-5, B0523.6, B0303.4, mtss-1, 21ur-13651, F44E2.7, F44E2.9, mir-80, K01F9.6,
famh-136, unc-32, ZK637.19, ZK643.9, gst-1, baf-1, hcp-3, 21ur-9360, hlh-11, C07A9.9, mcm-6, R10E11.9, K11H3.t1, K11H3.t2, K11H3.9, K11H3.11, K03H1.18, K03H1.19, rgs-1, C05B5.13, nac-3, K08E5.10, cts-1, rde-4, cox-14,
Y70G10A.3, cnk-1, mev-1, jmjd-4, ecps-1, cul-1, epg-6, Y39A1A.27, dhs-11, orc-1, klp-7, K11D9.7, com-1, W05B2.8, Y48A6B.3, fipr-17, W09D6.t1, W09D6.t2, W09D6.10, teg-1, mcm-10, T28D6.5, spe-6, Y66D12A.21, crh-1,
Y41C4A.31, Y41C4A.24, C24H11.2, C24H11.t1, C24H11.13, mir-86, mir-8211, brp-1, pifk-1A, glel-1, zip-1, snr-6, ani-1, Y111B2A.25, epc-1, Y111B2A.34, rbm-7, ZK1010.10, F54F12.5, acaa-2, cdk-5, kel-3, T12D8.9, set-16, drr-2,
aqp-11, T05C7.9, daf-1, F29C4.t1, F29C4.12, pnc-1, Y38C1AA.1, rcat-1, rps-24, mrpl-55, pig-1, F41A4.t1, F41A4.3, lem-4, mak-2, C09E9.1, hxk-3, rps-28, Y41D4A.4, Y41D4A.6, cmk-1, hrpu-2, trap-3, Y38F2AR.16, Y38F2AR.17,
Y38F2AR.14, manf-1, Y54G2A.73, eel-1, Y67D8C.16, mir-58.1, Y67D8A.6, M57.t1, Y37E11C.3, M57.1, ZC416.2, madf-9, W02C12.4, ell-1, Y24D9A.14, jmjd-1.2, F29B9.11, cyc-2.1, nhr-104, 21ur-10967, 21ur-10792, C02B10.3, 21ur-5430, C24D10.4, C24D10.6,
C24D10.47, ari-2, mir-228, 21ur-9498, 21ur-9840, T12E12.44, 21ur-7222, 21ur-11124, 21ur-14129, 21ur-8200, 21ur-6602, 21ur-13885, 21ur-10524, fkh-7, 21ur-3187, 21ur-8481, H35B03.2, lntl-1, 21ur-4276, 21ur-97, 21ur-3140, 21ur-4913, 21ur-14516, ugt-20, 21ur-4109,
21ur-11431, 21ur-9826, 21ur-7661, Y73B6BL.29, fan-1, dnj-11, F38A5.2, hil-7, C01B10.45, C01B10.48, lin-45, H34C03.18, C17H12.32, C17H12.35, C17H12.10, 21ur-14312, 21ur-8870, C05B10.15, C05B10.19, C05B10.21, tre-2, rpn-1, ribo-1, T22D1.19, ruvb-2,
tin-9.1, rps-8, F42C5.14, F42C5.16, nrde-4, czw-1, F20D12.12, dnc-4, C18F3.11, nucl-1, K07H8.14, pdtf-1, T26A8.4, snrp-3, rad-54.L2, C46C2.11, C46C2.12, Y11D7A.10, F49C12.12, vha-17, fbxc-58, C33A12.3, smy-2, smy-1, 21ur-15257,
sna-2, mtr-4, mir-4934, dur-1, trmt-10A, F25H8.2, col-2, ndc-80, 21ur-14295, gtbp-1, K08F4.3, K08F4.14, rack-1, K04D7.17, C24F3.2, C24F3.7, iars-1, allo-1, orc-5, hars-1, T11G6.2, lgg-2, mogs-1, F13H10.8, F13H10.10,
F13H10.11, enpl-1, imp-2, cpt-2, F22B3.16, F22B3.17, mbf-1, nse-4, sec-24.1, F12F6.13, F12F6.14, F40F11.3, F40F11.6, Y24F12A.1, ragc-1, F38H4.15, gdh-1, ZK829.13, rps-23, dpm-3, K08E7.t1, K08E7.11, K08E7.12, K08E7.13, Y55D9A.2,
mbk-2, C39E9.8, dli-1, exos-4.1, tin-9.2, Y67H2A.2, micu-1, uso-1, Y45F10D.7, sas-6, 21ur-1127, 21ur-3098, 21ur-11147, 21ur-11384, rpl-29, lin-66, Y37A1B.330, Y37A1B.331, Y37A1B.332, Y37A1B.333, Y37A1B.336, Y37A1B.337, ccar-1, Y67A10A.14, 21ur-7591,
21ur-10179, 21ur-3019, 21ur-12198, 21ur-11713, Y57G11C.3, mrps-7, melo-1, 21ur-2599, 21ur-14718, 21ur-10250, 21ur-9510, 21ur-6681, linc-60, fcd-2, 21ur-3147, 21ur-14511, 21ur-9475, ntl-11, fdx-2, 21ur-794, 21ur-2237, 21ur-10205, 21ur-6721, 21ur-11966, 21ur-7423,
21ur-8889, 21ur-10547, 21ur-1867, 21ur-8767, Y105C5B.5, 21ur-2376, 21ur-8573, 21ur-14053, 21ur-6528, 21ur-13055, Y51H4A.939, mel-46, lsy-13, arf-6, Y116A8C.9, Y116A8C.29, uaf-2, F26D10.22, hsp-1, F26D10.23, rif-1.1, ife-3, arid-1, lec-12, atg-9,
nhr-201, nhr-58, nhr-180, icl-1, srh-2, C05E4.16, sti-1, cmd-1, C39F7.5, C39F7.7, unc-60, F53E2.2, dhs-13, comt-3, nhr-184, cyp-33C4, nhr-228, acr-17, F53E10.1, dhsl-4, arrd-20, arrd-21, ugt-64, gmpr-1, fipp-1,
rft-2, F39G3.3, tam-1, pqn-51, K11D12.14, Y58A7A.4, cest-32, pas-6, CD4.18, CD4.19, F44E7.4, F44E7.17, seip-1, R01B10.7, F17A9.4, W06H8.2, W06H8.15, W06H8.16, dmd-7, K08B12.6, K08B12.8, T10H9.10, spe-39, spn-4, T19F4.5,
T19F4.6, gei-6, krr-1, ddo-2, rpl-39, fau-1, C26F1.13, C26F1.14, ZK742.4, snap-1, C16D9.11, sel-9, C08D8.3, C08D8.6, vps-60, unc-23, F21C10.10, F21C10.17, spas-1, T18H9.10, K06A4.t1, K06A4.13, C50H2.16, C27H6.5, arx-2,
cash-1, irld-6, plrg-1, sec-61.G, mboa-2, T03F7.8, T03F7.14, C55A6.1, C55A6.10, sdz-8, nhr-68, H12C20.7, R13H4.11, gcy-33, F57F5.t1, F57F5.7, kup-1, pold-1, nhr-154, rskd-1, F28C1.1, F28C1.12, F28C1.14, ZC116.1, rpl-28,
mrpl-49, scc-3, abcf-1, ZC443.8, T16G1.18, C34B4.2, ifbp-1, C56A3.4, C56A3.5, tag-65, ccz-1, F53C11.4, F53C11.5, algn-13, R10D12.13, cyn-1, rpoa-12, rrsr-1, ril-1, C53A5.18, haf-7, sdc-3, K08F9.4, pqn-71, T23F1.t1,
T23F1.t2, T23F1.8, T23F1.9, fbxa-69, F54B8.4, nhr-50, F13A7.11, F36D3.1, efl-1, E01B7.2, Y59A8B.24, ints-5, Y17D7C.3, nhr-65, Y39B6A.43, Y39B6A.5, cdkr-3, prmt-1, sor-3, C04E7.t1, C04E7.7, ife-2, rund-1, dyf-11, F55A4.11,
F55A4.12, F19G12.9, F19G12.10, F19G12.3, zfp-3, W05H7.1, acly-1, Y59E1B.t2, Y59E1B.5, 21ur-14662, peb-1, T14F9.16, T14F9.20, T14F9.2, rpl-11.2, AH9.7, linc-78, T14G11.1, C14A11.2, C14A11.9, M02F4.t1, M02F4.t2, M02F4.12, sec-3, K10B3.5,
21ur-15024, gpd-2, C18B2.4, C02F12.t1, C01C4.5, K03C7.11, T19D2.11, hrg-1, ZK470.2, vha-12, W01H2.8, dpy-23, R160.8, asb-2, C07A12.12, act-4, sek-3, C42D8.t1, C42D8.14, mans-3, Y34B4A.7, hst-6, rga-8, Y34B4A.15, W01C8.5,
W01C8.13, cyp-43A1, E03E2.2, rgs-6, C41G11.15, sym-3, puf-9, W06B11.7, W06B11.9, W06B11.8, klp-13, hsp-3, hsp-43, 21ur-14279, epg-7, K08A8.23, K08A8.29, K08A8.8, gly-12, F48E3.11, unc-18, ZK154.6, ZK154.8, F22F1.t4, F22F1.t5,
F22F1.t6, M60.4, sdha-1, D2021.5, D2021.6, R04E5.9, C28G1.2, sec-15, C28G1.t1, C28G1.8, C28G1.9, F47E1.9, H08J11.4, F47E1.15, F15G9.t1, F15G9.t2, F15G9.8, F15G9.9, dpy-22, tsp-21, C17G1.9, C17G1.11, F19C6.9, F19C6.11, moc-1,
myrf-2, F59F5.9, bet-2, F58A3.6, hst-2, C03A3.t1, C03A3.8, snrp-40.1, pek-1, lin-14, T25C12.8, T25C12.9, T04F8.t1, T04F8.15, smcl-1, C40H5.t1, C40H5.13, mir-239.2, C34E11.9, rsd-3, W03G11.t1, F57G12.1, F57G12.6, F57G12.12, F17E5.2,
R01H5.t1, R01H5.2, C02B4.t2, C02B4.8, T14G8.5, bcat-1, K02A4.3, K02A4.11, K02A4.13, K02A4.14, K02A4.t1, K02A4.t2, K02A4.4, K02A4.9, K09A11.t1, linc-34, rte-5, F02D10.t2, F02D10.11, pab-2, F54B11.5, C04A11.t1, pix-1, ekl-5, K02B9.6,
K02B9.9, alg-1, C31E10.5, C31E10.6, cytb-5.1, C33G3.t2, C33G3.12, idhb-1, tatn-1, F42D1.7, F42D1.13, atf-4, T04C10.11, epn-1, T04C10.8, T04C10.9, mbk-1, C27C12.1, C27C12.4, F45B8.9, flwr-1, tbc-1, F20D1.13, F20D1.15, ergi-2,
fbxa-97, T10B10.11, T10B10.12, T10B10.t1, T10B10.t2, T10B10.13, T10B10.14, F46F2.12, C02D4.5, C02D4.15, C02D4.16, Y15E3A.5, Y15E3A.8, Y15E3A.13, linc-118, serp-1.1, acl-1, B0395.3, ndrr-2, F09C8.4, R11.t1, taf-3, C06G1.t1, T01C8.9, mdt-1.2
